GO term: replication fork arrest involved in DNA replication termination
Species: Schizosaccharomyces pombe
Database: Gene Ontology annotations
Description: A replication fork arrest process that contributes to the termination of DNA replication.
Identifier: GO:0071807
Parent terms: is a replication fork arrest; part of DNA replication termination
Aspect: biological process
Evidence codes: IMP mutant phenotype

Genes annotated directly (1):
- reb1 (RNA polymerase I transcription termination factor/ RNA polymerase II transcription factor Reb1): involved in, IMP PMID:18794373
